prostaglandin-E synthase activity (GO:0050220)
Mus musculus, miEAA, GO Annotations indirect mature

microRNAs (2):
mmu-miR-694, mmu-miR-129-5p
